microRNA: gga-miR-16-2-3p
Species: Gallus gallus
Database: miRDB v6.0
Method: targets predicted by MirTarget, scored from 50 to 100; a score above 80 is most likely real

Predicted targets, score 80 to 90 (75):
PPP1R2, ALS2, MTPN, CTNNA1, RANGAP1, CNTN3, STK26, ANO1, NOVA1, RALGAPB, BRD1, HRASLS, GPX8, COBL, GAPVD1, CUL2, BDNF, RGMB, COG6, CAB39, LHX9, DIP2B, ST8SIA2, ATP4B, ABCE1,
DPP4, CCSER1, ANO3, MON2, CFTR, ZSWIM6, CPEB2, HAVCR, TRHDE, UBE2B, THAP10, GPR141, RBFOX1, CHIC1, ACER3, SLC20A2, RTN1, STEAP2, WDR20, TNPO1, CLCN3, NXPH1, BCOR, OSGIN1, TSHZ1,
PCSK2, SYN2, AEBP2, MTF2, RPS6KA6, HIVEP3, LONP1, UBP1, REXO5, UBE2N, YTHDF2, ALDH1L2, CACNA2D1, LLGL1, MBD5, IRAG1, TPPP, STRBP, ABHD18, CBLN2, FAM162B, SAP30BP, MYCT1, SIVA1, LRATD1

Predicted targets, score 90 to 100 (31):
AMOTL2 ANKRD1 BET1 CCN2 CLTC CNTN4 FUBP3 GRIA2 HSPA5 KCNK7 KLHL4 LOC101748538 MAN1A2 MMP2 NAB1 NCAM2 NOL4 PLPPR4 PRKG1 PTER RAB1B RAP1A SHQ1 SP8 UBL3
USP24 UXS1 VDAC1 ZDHHC17 ZNF277 ZNF608

Transcript models since retired from RefSeq, score 80 or more (79):
- NM_204265
- XM_004935074
- XM_004936566
- XM_004941368
- XM_004941372
- XM_004941374
- XM_004941529
- XM_004944148
- XM_004945336
- XM_004945338
- XM_004945340
- XM_004949695
- XM_015273686
- XM_015277293
- XM_015277410
- XM_015278008
- XM_015278513
- XM_015278514
- XM_015278515
- XM_015278708
- XM_015279241
- XM_015279397
- XM_015279399
- XM_015279423
- XM_015280885
- XM_015281593
- XM_015281719
- XM_015281968
- XM_015281996
- XM_015282315
- XM_015282317
- XM_015282318
- XM_015282319
- XM_015282465
- XM_015282466
- XM_015282619
- XM_015284730
- XM_015286439
- XM_015286440
- XM_015286443
- XM_015286444
- XM_015286447
- XM_015286448
- XM_015286449
- XM_015286451
- XM_015286452
- XM_015286453
- XM_015286454
- XM_015286456
- XM_015286457
- XM_015286869
- XM_015286870
- XM_015286871
- XM_015289212
- XM_015289453
- XM_015289832
- XM_015289876
- XM_015289883
- XM_015289884
- XM_015290252
- XM_015291206
- XM_015291390
- XM_015292470
- XM_015293181
- XM_015294110
- XM_015294111
- XM_015294113
- XM_015294589
- XM_015294593
- XM_015294594
- XM_015294595
- XM_015297573
- XM_015298173
- XM_015298174
- XM_414903
- XM_415651
- XM_416217
- XM_424482
- XM_429808
